Esx1
Homo sapiens, Harmonizome dataset MotifMap Predicted Transcription Factor Targets

ESX homeobox 1. This gene encodes a dual-function 65 kDa protein that undergoes proteolytic cleavage to produce a 45 kDa N-terminal fragment with a paired-like homeodomain and a 20 kDa C-terminal fragment with a proline-rich domain. The C-terminal fragment localizes to the cytoplasm while the N-terminal fragment localizes exclusively to the nucleus. In contrast to human, the mouse homolog has a novel PN/PF motif in the C-terminus and is paternally imprinted in placental tissue. This gene likely plays a role in placental development and spermatogenesis. [provided by RefSeq, Jan 2010] (NCBI Entrez Gene Database, 80712)

Set type: transcription factor
Association: target gene-transcription factor associations predicted using known transcription factor binding site motifs
Measurement: association by computational motif search

Genes (1):
HTR3B
